microRNA set: mir-138
Species: Homo sapiens
Database: miEAA, miRBase Family precursor

microRNAs (2):
hsa-mir-138-1 hsa-mir-138-2
